female-restricted syndromic X-linked intellectual disability 99
Rattus norvegicus, Rat Genome Database disease ontology annotations

A syndromic X-linked intellectual disability characterized by delayed psychomotor development, mild to moderate intellectual disability, and a wide range of additional congenital anomalies that has material basis in heterozygous mutation in the USP9X gene on chromosome Xp11.4.

Identifier: DOID:0112025
Synonyms: MRXS99F; syndromic X-linked intellectual developmental disorder 99, female-restricted; syndromic X-linked mental retardation 99, female-restricted; X-linked female restricted facial dysmorphism-short stature-choanal atresia-intellectual disability
Parent terms: is a syndromic X-linked intellectual disability; is a X-linked dominant disease
Evidence codes: ISO sequence orthology

Genes annotated directly (1):
- Usp9x (ubiquitin specific peptidase 9, X-linked): ISO from OMIM; ISO from ClinVar PMID:16005295
